# LUDLU1

Organism: Homo sapiens
Source: Harmonizome dataset DepMap CRISPR Gene Dependency
Set type: cell line
Association: gene-cell line associations by sensitivity of cell line to gene knockdown
Measurement: relative cell proliferation

Genes (520):
NOTCH3, EGLN3, S1PR2, FHOD3, HOMER2, KREMEN1, SKOR2, NUCB1, PTCH1, TGFA, CEP295NL, AGPAT1, CILK1, ZBTB49, PPP3R2, RBBP9, ZFP57, ZP1, AP1M2, MMRN2, VSTM2A, PCDHB11, UBE2R2, GADD45G, AP1B1,
IGSF8, OSBPL3, CORO2A, TMED3, CNTFR, B3GNT5, RARG, PRSS1, CA9, SEZ6, KIF27, OR13C3, DCAF11, HAT1, NEBL, S100A5, ADGRL1, AMT, SLC14A2, TTPAL, MAJIN, MAP2K6, TLCD2, KMT2E, ASTN2,
MATCAP1, CEMIP, CRTC3, B3GNT2, LRRC8D, KRT18, KIF26A, RFX5, FBP2, TMEM52B, FOXE1, GAST, SGO2, VPS13B, DUSP23, SMPD1, TULP2, SERPINB8, IL1R2, HBP1, JAK1, GXYLT1, TAB2, CRYBB3, KSR1,
P2RY1, ZNF442, CYP1A2, SLCO3A1, TMEM202, NUTM2G, NPR1, GLTPD2, CSPG4, ANKRD54, PHF2, IL6ST, EPHX3, KRT6A, ZNF536, RTL3, ZNF48, UGCG, TGM5, RIBC1, TREML1, OTOG, GLYR1, SPATA25, CALR3,
FLRT1, OR5K1, SELENBP1, SEC14L6, OR6Y1, ZNF80, ZNF563, LRRTM2, PHKG1, FAM241B, GDF15, STARD8, ROR2, NFE2L2, SLC22A14, DYSF, POMGNT1, CNGA2, VSIG8, GC, TIAL1, CRTC2, ATP7A, FOXN1, TNXB,
SOCS6, OR52E4, KRTAP21-2, PDE6C, SPMIP6, GDAP2, S1PR3, EGFLAM, MAP3K7, SYT12, HDAC5, CDH1, G6PC2, SGSM1, AP1G1, ZNF689, MYO7A, MAGEB10, PLSCR2, CCNB1IP1, TMCC3, ZNF713, MAML1, SP9, SPATA2,
MPST, DIRAS2, SLC2A10, DCAF15, INHBC, C15orf40, PIAS3, DGAT1, TDRD7, ENAH, TSPAN14, PIDD1, RIPOR1, SLC6A14, MMACHC, ARMCX4, PSG9, DYM, CLRN2, TMEM165, NTN3, TRIM3, CELF3, ARPIN, AGXT2,
IFT20, SLC12A4, CDHR3, FAM47E, ENAM, SLC5A6, PLPPR5, NRDC, RETN, FGFBP1, HOXD10, RARRES1, OR5AC2, IL34, TGM7, PPP1R12B, ANXA8, WHRN, ITGAM, IL17A, PLCXD3, SENP8, LIX1L, TRIM27, GAREM1,
EOLA1, KRTAP5-6, TRIM14, ZBTB7B, UNC13B, FGD3, LCE6A, SIGMAR1, HIP1, ELOVL3, TRAPPC14, ZNF605, CDSN, TENT5C, TAPT1, LNP1, C9orf85, TTC39A, GUCY2F, INKA2, ALOX12, TLR9, OR10H4, RFNG, FERMT3,
PCK2, CCDC51, TRABD2A, NFIL3, PLA2G15, DPP3, CRHR1, PHAF1, CEACAM16, NCOA3, OR56A1, SLC28A1, FZD3, ZNF318, BIRC7, ZCCHC10, ABHD8, OR6A2, ANKRD23, CDH24, LYRM9, LAT2, ZKSCAN2, MFAP5, OSBPL10,
KRT74, SLC33A1, GOLIM4, SUMF2, SPAG8, SS18L1, THAP4, RTKN, DNAI1, TRIM43, CLEC11A, PPEF2, ZNF19, LIPN, CCDC116, RHOJ, ACKR5, GKN2, ALDH2, TMPRSS11D, HAO2, ENTREP1, FAM186B, ARL5A, ADAMTSL2,
DZANK1, GABRA5, ERI3, POGLUT1, SLC38A11, ASRGL1, ZNRF1, RORB, HSPA2, POTEE, SYNGAP1, GNAT1, SCUBE1, PPARGC1B, VIPAS39, ZNF521, KRT72, KCNE5, PRKD2, FBXO9, MAP3K7CL, IGSF5, ADPGK, DENND2A, GSTM2,
CCDC171, FAM120A, AKNA, PKD1L1, KIAA0319L, COL20A1, LECT2, DCBLD1, GJA5, LRP1, ADGRL3, GRIK4, PTK7, OR4E2, TIMM17A, HSD17B3, UBXN10, SYT5, MED25, PTGIS, ITGAE, SIRPG, NAA11, CYP11B2, CCDC102A,
CYP26C1, TBC1D10C, POMGNT2, PTGER4, PCP2, TMOD1, GPR149, OR13C9, CALCR, PDLIM4, KCNQ1, AMIGO3, RIMS4, EDN2, HLA-A, ZBED8L, PTP4A1, KLRF1, SERP2, FAM221B, SMTN, PLEKHM2, AGBL4, PLEKHB2, TRIT1,
IDH2, FCGR2B, TRIB1, ASTE1, PDE11A, OLFML2B, RAB11B, KRTAP3-3, MED15, SOCS3, GPSM3, LAPTM4B, SPATA31E1, FAM91A1, PCDHA11, KLF12, IL12B, PPP1R1B, B4GALT5, ITGB7, PMM2, SYTL4, DNAJC18, UBXN11, UBE3C,
OR13F1, ZNF195, BNIPL, BAIAP2, NPR2, ELF1, SLC22A11, ABHD16B, RRAGD, GUCA2A, HS3ST3A1, FREM2, PPM1K, ZNF687, OR7C1, TSPO2, OR10H3, AMY2A, CRABP1, CATSPERQ, UBE2D4, ADAMTSL4, MAP1LC3B, NWD2, C22orf15,
C1QTNF9, HRNR, ZNF618, SERPINE1, ANKRD33, CCL23, FBP1, KCND3, SCHIP1, NICN1, PRR4, UGT1A3, PRKG1, AVPR1A, STARD13, FGF10, RIPPLY1, EPM2AIP1, FCMR, RPRD2, ENSA, RSPH14, TSPYL2, AOPEP, CYP11B1,
FYCO1, PDZD7, RAB11FIP4, TMCC1, CDKL3, CELA1, PLA1A, FSTL4, HOXC13, MMP14, GP9, NAT9, ARHGAP1, MLNR, ZNF629, COL8A1, GALNT3, LRP2, CADPS, IRS2, OSM, TTC31, UXS1, INPP5B, SLC17A5,
CCND3, N4BP3, BIRC2, ZNRF4, OR6N2, REG3A, ZNF488, ZNF627, SLC2A13, BNC1, HOXA13, COL15A1, SLC25A44, TACC1, RXFP2, LEMD1, CNP, DST, ZNF705B, DOK5, LTA, RILPL1, JMJD7, CD58, NBPF3,
ZMIZ1, TRMT10A, XPO7, PTPN13, GBA1, ATXN1, EGFR, VPS37D, TIMP3, DNASE2, TMEM252, C14orf93, PROCA1, MED16, CEP63, SEMA4A, TLR1, SLC25A45, STXBP3, CST9, MID1, IFRD2, IGF1R, PCDHB13, DCTD,
CHRNA6, RRBP1, CA5A, FBXO27, FASN, SULT1A1, PAX4, RPS6KB2, SERPINA7, DYNC1LI2, SEMA5B, GGCT, OR52A5, STK40, KLHL25, HSPB2, PCNX2, CCL28, ARPP21, CSDE1

Link: https://depmap.org/portal/cell_line/ACH-000390
